microRNA set: cell surface pattern recognition receptor signaling pathway (GO:0002752)
Species: Homo sapiens
Database: miEAA, GO Annotations indirect mature

microRNAs (111):
hsa-miR-8485 hsa-miR-1827 hsa-miR-628-5p hsa-miR-6799-5p hsa-miR-3065-3p hsa-miR-8070 hsa-miR-431-5p hsa-miR-4309 hsa-miR-5589-3p hsa-miR-4294 hsa-miR-1247-3p hsa-miR-940 hsa-miR-3689a-3p hsa-miR-4768-3p hsa-miR-4640-5p hsa-miR-1304-3p hsa-miR-450b-5p hsa-miR-6873-5p hsa-miR-224-3p hsa-miR-1289 hsa-miR-6864-3p hsa-miR-3194-3p hsa-miR-1279 hsa-miR-6893-5p hsa-miR-4695-3p
hsa-miR-485-5p hsa-miR-7160-5p hsa-miR-128-3p hsa-miR-665 hsa-miR-4694-3p hsa-miR-5584-5p hsa-miR-6805-3p hsa-miR-4726-5p hsa-miR-103a-2-5p hsa-miR-4696 hsa-miR-1303 hsa-miR-335-5p hsa-miR-6835-3p hsa-miR-877-5p hsa-miR-129-5p hsa-miR-4311 hsa-miR-502-3p hsa-miR-3672 hsa-miR-29b-3p hsa-miR-4519 hsa-miR-507 hsa-miR-3683 hsa-miR-4772-3p hsa-miR-664a-3p hsa-miR-3149
hsa-miR-5691 hsa-miR-3117-5p hsa-miR-383-3p hsa-miR-764 hsa-miR-7851-3p hsa-miR-873-3p hsa-miR-617 hsa-miR-8064 hsa-miR-216a-3p hsa-miR-501-3p hsa-miR-30b-3p hsa-miR-3713 hsa-miR-499b-5p hsa-miR-4329 hsa-miR-619-3p hsa-miR-3658 hsa-miR-522-3p hsa-miR-544b hsa-miR-1273h-5p hsa-miR-7977 hsa-miR-7106-5p hsa-miR-6508-3p hsa-miR-6499-3p hsa-miR-29a-3p hsa-miR-6514-5p
hsa-miR-3689b-3p hsa-miR-3665 hsa-miR-3681-3p hsa-miR-4728-5p hsa-miR-6787-3p hsa-miR-6779-5p hsa-miR-6866-5p hsa-miR-4478 hsa-miR-3689c hsa-miR-22-3p hsa-miR-7976 hsa-miR-6883-5p hsa-miR-26b-5p hsa-miR-3929 hsa-miR-186-5p hsa-miR-6808-5p hsa-miR-1273c hsa-miR-4422 hsa-miR-149-3p hsa-miR-4649-3p hsa-miR-4635 hsa-miR-6884-5p hsa-miR-6785-5p hsa-miR-3198 hsa-miR-4324
hsa-miR-3192-5p hsa-miR-6890-3p hsa-miR-6736-3p hsa-miR-6780a-5p hsa-miR-29c-3p hsa-miR-3680-3p hsa-miR-450a-5p hsa-miR-924 hsa-miR-557 hsa-miR-4722-5p hsa-miR-3977
